PFOCR Pathway Figure Associations 2023
Organism: Homo sapiens
Source: Harmonizome

ADO, CIT, MAL, TG (PMC1464269__F1; Regulation of lactate production at the onset of ischaemia is independent of mitochondrial NADH/NAD+: insights from in silico studies (Pathway Figure Optical Character Recognition, ))
GATA3, GFI1B, NOTCH1 (PMC3067813__F7; Model of proposed HEB, GATA3, and Notch1 interactions (Pathway Figure Optical Character Recognition, ))
SMAD2, SMAD3, SMAD4, SMAD6, SMAD7 (PMC1895802__F1; TGFB signaling pathway and mechanisms of inhibition during leukemogenesis (Pathway Figure Optical Character Recognition, ))
IGF1, IGF1R, PTEN (PMC2387053__F2; Aging of the brain, neurotrophin signaling, and Alzheimer's disease: is IGF1-R the common culprit? (Pathway Figure Optical Character Recognition, ))
FAS, MTOR, TSC2 (PMC1817805__F2; AMPK and cell proliferation - AMPK as a therapeutic target for atherosclerosis and cancer (Pathway Figure Optical Character Recognition, ))
PCNA, SPR, SSB (PMC2955921__F2; Scheme summarizing the differential effect of PARP-1 inhibition versus silencing on SSB repair via the BER pathway (Pathway Figure Optical Character Recognition, ))
ARHGAP26, RHOB, RHOV (PMC3027599__F6; Ingenuity Pathway Analysis Network 2 depicting relationship among up-regulation Genes in SL1344 vs SB1117 infection groups at 8 hours (Pathway Figure Optical Character Recognition, ))
CD28, STAT4, TLR2 (PMC2118167__F7; Proposed model for the intersection of innate and adaptive immunity during polysaccharide-induced abscess formation in the peritoneal cavity (Pathway Figure Optical Character Recognition, ))
GLP1R, IRS2, PDK1, PDK2, PI3 (PMC2862093__F6; Glucagon-like Peptide-1 Receptor (GLP-1R) is present on human hepatocytes and has a direct role in decreasing hepatic steatosis in vitro by modulating elements of the insulin signaling pathway (Pathway Figure Optical Character Recognition, ))
CDA, DCK, DCTD (PMC2224766__F3; Proposed metabolic pathway for PSI-6130 (Pathway Figure Optical Character Recognition, ))
ALOX5, MTOR, PTEN (PMC3157706__F1; Molecular pathways in LSCs of CML (Pathway Figure Optical Character Recognition, ))
ASPM, MET, TYR (PMC3130677__F3; Example yeast network (Pathway Figure Optical Character Recognition, ))
C4A, C5, CR1, CR2, FH (PMC3073741__F1; Complement and Viral Pathogenesis (Pathway Figure Optical Character Recognition, ))
KEAP1, MAF, NQO1, PRX, TFAM (PMC3049335__F1; The Nrf2 pathway in PD pathogenesis (Pathway Figure Optical Character Recognition, ))
CYP1A2, RAD18, RAD51 (PMC1168797__F7; Repair and/or tolerance of AFB1-induced DNA damage in S (Pathway Figure Optical Character Recognition, ))
CHIT1, IRF4, RELA, TLR2, TRAF3, TRAF6 (PMC3236456__F3; Hypothetical model for a molecular chitinase response to chitin-containing pathogens or particles (Pathway Figure Optical Character Recognition, ))
MTOR, ULK1, ULK2, WIPI1, WIPI2 (PMC3057454__F2; Autophagy in Immunity and Cell-Autonomous Defense Against Intracellular Microbes (Pathway Figure Optical Character Recognition, ))
CIT, COMP, DCT (PMC2847666__F1; The Bacillus subtilis set of two component signaling pathways (Pathway Figure Optical Character Recognition, ))
CDC42, LAT, MST1, PLCG1, ZAP70 (PMC1952166__F1; Signaling cascades required for TCR-mediated integrin activation (Pathway Figure Optical Character Recognition, ))
BEX2, EPHA2, GAL, ID2, MMP2, NODAL (PMC2999229__F1; Hypothetical model for the molecular signaling pathways of vasculogenic mimicry in tumors and anti-vasculogenic mimicry (VM) therapy strategies (Pathway Figure Optical Character Recognition, ))
IRAK1, MYD88, NLRP12, NLRX1, NOD1, NOD2 (PMC3001129__F2; NOD-like receptor signaling beyond the inflammasome (Pathway Figure Optical Character Recognition, ))
CD38, GC, LCK, PLCB2, TRPM2 (PMC2898418__F10; Schematic pathway of IL-8-mediated NAADP formation by CD38 in LAK cells (Pathway Figure Optical Character Recognition, ))
NTRK1, PTEN, RAP1B, RET, TSHR (PMC2861953__F2; Altered signaling pathways and mouse models of thyroid cancer (Pathway Figure Optical Character Recognition, ))
GH2, MAPKAPK3, MYO6, PACSIN2 (PMC2394768__F4; Network diagram comprising genes and functional processes associated with regulated AS events in the CNS (Pathway Figure Optical Character Recognition, ))
IBA57, ISCA1, ISCU, NEU1, NFS1, NFU1 (PMC3213398__F7; Working Model for the Late-Acting Function of NFU1 in Mitochondrial Fe-S Protein BiogenesisThe findings of this work suggest a late-acting function of NFU1 in the pathway of Fe-S (red and yellow circles) protein maturation (Pathway Figure Optical Character Recognition, ))
ADAM18, CFP, FANCC, RAX2 (PMC3059896__F2; Genetics and molecular pathology of Stargardt-like macular degeneration (Pathway Figure Optical Character Recognition, ))
CCR5, TG, TIAM1 (PMC2546909__F1; Signal transduction pathway elicited by Env interaction with CCR5 required for Rac-1 activation and membrane fusion (Pathway Figure Optical Character Recognition, ))
ACR, PC, TLR7, TLR9 (PMC3056121__F1; Regulatory natural autoantibodies to apoptotic cells: Pallbearers and protectors (Pathway Figure Optical Character Recognition, ))
GATA4, ILK, NFATC3, PDK1 (PMC1052008__F3; GSK-3 as a convergence point in hypertrophic signaling (Pathway Figure Optical Character Recognition, ))
PBK, SKI, TNF (PMC3197364__F6; Hypothesized mechanisms for sphingolipids in cardioprotective signaling in response to ischemia or hypoxia (Pathway Figure Optical Character Recognition, ))
